Interleukin-6 regulation of target genes
Homo sapiens, Enrichr library BioPlanet 2019

Set type: genes taking part in a curated pathway
Resource: https://tripod.nih.gov/bioplanet/

Genes (14):
- ABCC1 (ATP binding cassette subfamily C member 1 (ABCC1 blood group))
- ABCC3 (ATP binding cassette subfamily C member 3)
- ABCC4 (ATP binding cassette subfamily C member 4 (PEL blood group))
- ABCC5 (ATP binding cassette subfamily C member 5)
- DCN (decorin)
- ICAM1 (intercellular adhesion molecule 1)
- ITGA5 (integrin subunit alpha 5)
- LY96 (lymphocyte antigen 96)
- MUC5AC (mucin 5AC, oligomeric mucus/gel-forming)
- MUC5B (mucin 5B, oligomeric mucus/gel-forming)
- SERPINA1 (serpin family A member 1)
- SLC38A1 (solute carrier family 38 member 1)
- SLC38A2 (solute carrier family 38 member 2)
- TIMP1 (TIMP metallopeptidase inhibitor 1)
